TRIM28_U2OS_hg19_1 (part 1 of 3)
Homo sapiens, Harmonizome dataset ENCODE Transcription Factor Binding Site Profiles

Set type: transcription factor binding site profile
Association: gene-transcription factor binding site profile associations by binding of transcription factor near transcription start site of gene in cell line
Measurement: transcription factor DNA-binding by ChIP-seq

Genes (7561):
AAAS, AACS, AADAT, AAGAB, AAMDC, AAMP, AAR2, AARS1, AARS2, AASDH, AASDHPPT, AASS, AATF, ABCA15P, ABCA17P, ABCA3, ABCA4, ABCA5, ABCB10, ABCB4, ABCB6, ABCB7, ABCB8, ABCC10, ABCC4,
ABCC5, ABCD1, ABCD2, ABCD3, ABCD4, ABCE1, ABCF2, ABCF3, ABCG1, ABHD10, ABHD14A, ABHD14A-ACY1, ABHD14B, ABHD17B, ABHD18, ABHD2, ABHD3, ABHD5, ABI2, ABLIM1, ABLIM2, ABRACL, ABRAXAS2, ABT1, ABTB3,
ACAD10, ACAD11, ACAD8, ACAD9, ACADL, ACADS, ACAP2, ACAP3, ACAT1, ACAT2, ACBD3, ACBD5, ACBD6, ACD, ACE, ACER2, ACIN1, ACKR3, ACLY, ACO2, ACOT13, ACOT2, ACOT9, ACOX1, ACOX3,
ACP2, ACP3, ACP6, ACSL3, ACTA2, ACTB, ACTBL2, ACTG1, ACTL6A, ACTL7A, ACTMAP, ACTN3, ACTN4, ACTR1A, ACTR1B, ACTR3, ACTR3C, ACTR8, ACTRT2, ACTRT3, ACVR1C, ACVR2B, ACY1, ACYP1, ACYP2,
ADAM10, ADAM15, ADAM17, ADAM22, ADAM9, ADAMTS1, ADAMTS10, ADAMTS15, ADAMTS17, ADAMTS3, ADAMTS6, ADAMTS9, ADAMTS9-AS2, ADAMTSL4, ADARB2, ADAT1, ADAT2, ADAT3, ADCK1, ADCK2, ADCK5, ADCY4, ADD3, ADGB, ADGRB2,
ADGRD1, ADGRE5, ADGRF2P, ADGRF3, ADGRF4, ADGRL1, ADGRL2, ADGRV1, ADHFE1, ADIPOR1, ADIRF, ADISSP, ADK, ADM, ADNP, ADORA2B, ADPGK, ADPRHL1, ADPRS, ADRA1A, ADRA2C, ADRM1, ADSL, AEBP2, AFDN,
AFDN-DT, AFF1, AFG1L, AFG2A, AFG2B, AFG3L2, AFMID, AFTPH, AGA, AGAP3, AGBL3, AGBL5, AGGF1, AGK, AGO1, AGO3, AGO4, AGPAT1, AGPAT3, AGPAT4, AGPS, AGTPBP1, AGTRAP, AHCTF1, AHCY,
AHCYL1, AHCYL2, AHI1, AHI1-DT, AHNAK, AHSA1, AHSA2P, AIDA, AIFM1, AIG1, AIMP1, AIMP2, AIP, AIRIM, AJUBA, AK2, AK8, AK9, AKAP1, AKAP11, AKAP12, AKAP5, AKAP7, AKAP8, AKAP8L,
AKAP9, AKIRIN2, AKR1A1, AKR1B1, AKR1B10, AKR1B15, AKR1D1, AKT1S1, AKT2, ALCAM, ALDH16A1, ALDH1B1, ALDH3A2, ALDH4A1, ALDH5A1, ALDH7A1, ALDH9A1, ALDOA, ALG10, ALG10B, ALG13, ALG14, ALG1L1P, ALG2, ALG3,
ALG5, ALG8, ALG9, ALKBH1, ALKBH2, ALKBH3, ALKBH5, ALKBH8, ALLC, ALOX5, ALOXE3, ALPK1, ALPK2, ALS2, ALX1, AMACR, AMBRA1, AMD1, AMER2, AMFR, AMIGO2, AMN1, AMOT, AMOTL1, AMOTL2,
AMZ2, AMZ2P1, ANAPC1, ANAPC10, ANAPC13, ANAPC15, ANAPC16, ANAPC5, ANG, ANGEL1, ANGEL2, ANGPT1, ANGPT2, ANGPTL5, ANK2, ANK3, ANKHD1, ANKHD1-EIF4EBP3, ANKMY2, ANKRA2, ANKRD1, ANKRD13A, ANKRD13B, ANKRD13C, ANKRD13C-DT,
ANKRD13D, ANKRD17, ANKRD19P, ANKRD24, ANKRD26, ANKRD34A, ANKRD37, ANKRD39, ANKRD40, ANKRD50, ANKRD54, ANKRD6, ANKS1A, ANKZF1, ANLN, ANO3, ANO5, ANO6, ANO8, ANO9, ANP32E, ANTKMT, ANXA11, ANXA2, ANXA2R,
ANXA3, ANXA4, ANXA6, ANXA7, ANXA9, AOPEP, AP1AR, AP1G1, AP1G2, AP1M1, AP1S2, AP2A1, AP2B1, AP2M1, AP2S1, AP3B1, AP3D1, AP3M1, AP3S2, AP4B1, AP4S1, AP5M1, AP5S1, APAF1, APBA1,
APBA3, APBB3, APC, APEH, APEX1, API5, APLF, APLNR, APMAP, APOA1, APOBEC3B, APOBEC3H, APOL2, APOLD1, APOM, APOO, APP, APPL1, APPL2, APRT, APTX, AQP4, AQP4-AS1, AQR, ARB2A,
AREL1, ARF4, ARFGAP2, ARFGAP3, ARFGEF2, ARFIP1, ARGLU1, ARHGAP1, ARHGAP11A, ARHGAP11B, ARHGAP18, ARHGAP19, ARHGAP19-SLIT1, ARHGAP20, ARHGAP22, ARHGAP24, ARHGAP31, ARHGAP39, ARHGAP5, ARHGAP5-AS1, ARHGEF1, ARHGEF10L, ARHGEF11, ARHGEF12, ARHGEF3,
ARHGEF37, ARHGEF39, ARID1A, ARID1B, ARID2, ARID3B, ARID4A, ARID4B, ARID5B, ARIH1, ARIH2, ARIH2OS, ARK2N, ARL1, ARL13B, ARL14EP, ARL15, ARL2, ARL2-SNX15, ARL2BP, ARL3, ARL4A, ARL5A, ARL6, ARL6IP1,
ARL6IP5, ARL6IP6, ARL8B, ARMC1, ARMC10, ARMC12, ARMC2, ARMC5, ARMC6, ARMC8, ARMC9, ARMCX5, ARMCX5-GPRASP2, ARMH1, ARMH3, ARNT, ARPC2, ARPC4, ARPC4-TTLL3, ARPC5, ARRB1, ARRB2, ARRDC2, ARRDC3, ARRDC4,
ARSB, ARSK, ART5, ARV1, ASAH1, ASAH2B, ASB1, ASB11, ASB16-AS1, ASB5, ASB6, ASB7, ASB8, ASCC1, ASCC2, ASCC3, ASF1A, ASF1B, ASH2L, ASNS, ASNSD1, ASPH, ASPHD1, ASPM, ASS1,
ASTE1, ASXL1, ASXL3, ATAD1, ATAD2, ATAD2B, ATAD3A, ATAD5, ATE1, ATF1, ATF2, ATF3, ATF4, ATF5, ATF6, ATF7, ATF7IP, ATF7IP2, ATG101, ATG13, ATG16L1, ATG16L2, ATG2A, ATG3, ATG4A,
ATG4B, ATG4C, ATG5, ATG7, ATG9A, ATIC, ATL2, ATL3, ATM, ATN1, ATOH7, ATOSB, ATOX1, ATP10D, ATP11C, ATP12A, ATP13A1, ATP13A2, ATP13A5, ATP1A1, ATP2C1, ATP5F1B, ATP5F1D, ATP5F1E, ATP5IF1,
ATP5MC1, ATP5MC2, ATP5MC3, ATP5ME, ATP5MF, ATP5MF-PTCD1, ATP5MJ, ATP5PF, ATP5PO, ATP6V0B, ATP6V0D1, ATP6V0E1, ATP6V0E2, ATP6V1A, ATP6V1B2, ATP6V1C1, ATP6V1D, ATP6V1F, ATP6V1G1, ATP6V1G2, ATP6V1H, ATP8A1, ATP8A2, ATPAF1, ATPAF2,
ATPSCKMT, ATR, ATRAID, ATRIP, ATXN1, ATXN2L, ATXN7L3B, AUNIP, AURKA, AURKAIP1, AUTS2, AVPI1, AVPR1A, AZI2, AZIN1, AZIN2, B2M, B3GALNT2, B3GALT4, B3GALT5-AS1, B3GAT2, B3GAT3, B3GNT1, B4GALNT3, B4GALT1,
B4GALT3, B4GALT6, B4GALT7, B9D1, B9D2, BABAM1, BACE1, BACH2, BAK1, BAMBI, BANF1, BANP, BARD1, BASP1, BASP1-AS1, BATF3, BAX, BAZ1A, BAZ1B, BAZ2A, BBC3, BBIP1, BBS1, BBS2, BBS4,
BBS5, BBS7, BCAR3, BCAS3, BCAT1, BCAT2, BCCIP, BCDIN3D, BCHE, BCKDHA, BCKDHB, BCL10, BCL2L1, BCL2L12, BCL2L13, BCL2L2, BCL2L2-PABPN1, BCL6, BCL7C, BCL9, BCLAF1, BCO1, BCO2, BCRP2, BCS1L,
BDKRB2, BDNF-AS, BDP1, BECN1, BEND3, BEND6, BEND7, BEST1, BEST4, BET1L, BFSP1, BHLHE40, BICD1, BICD2, BIN1, BIN3, BIRC2, BIRC3, BIVM, BKGD, BLCAP, BLM, BLOC1S2, BLOC1S5, BLOC1S5-TXNDC5,
BLOC1S6, BLTP2, BLVRB, BLZF1, BMF, BMP2, BMP3, BMPR1A, BMPR2, BMS1, BMS1P4, BNIP1, BNIP5, BOLA1, BOLA3, BOLA3-DT, BORA, BORCS5, BORCS7, BORCS7-ASMT, BORCS8, BORCS8-MEF2B, BPGM, BPNT1, BPNT2,
BPTF, BRAF, BRAP, BRAT1, BRCA1, BRCA2, BRD10, BRD4, BRD8, BRF2, BRI3BP, BRINP3, BRIP1, BRIX1, BRMS1, BRMS1L, BROX, BRPF1, BRPF3, BRWD1, BRWD1-AS1, BRWD3, BSDC1, BTAF1, BTBD1,
BTBD10, BTBD19, BTBD8, BTBD9, BTD, BTF3, BTF3L4, BTG1, BTG2, BTG3, BTN2A2, BTN2A3P, BTN3A1, BTRC, BUB1, BUD31, BYSL, BZW1, BZW2, C10orf105, C10orf67, C10orf95, C11ORF48, C11orf52, C11orf58,
C11orf65, C11orf71, C12orf57, C12orf60, C14orf119, C15orf40, C15orf61, C16orf46, C16orf89, C16orf95, C17orf100, C17orf58, C17orf75, C18ORF21, C18orf32, C19orf12, C19orf25, C19orf38, C19orf44, C19orf47, C19orf48P, C19orf53, C19orf73, C1D, C1GALT1,
C1orf159, C1orf174, C1orf50, C1orf53, C1orf74, C1QBP, C1QTNF6, C1R, C1RL, C1RL-AS1, C20orf141, C20orf96, C21orf58, C21orf91, C22orf46P, C2CD3, C2CD4D, C2CD5, C2orf15, C2orf42, C2orf68, C2orf69, C2orf76, C3AR1, C3orf18,
C3orf38, C3orf52, C3orf80, C4orf36, C4orf46, C4orf51, C5orf22, C5orf34, C6orf118, C6orf120, C6orf52, C6orf89, C8orf44, C8orf44-SGK3, C8orf58, C8orf82, C9orf40, C9orf43, C9orf72, C9orf85, CA11, CA13, CA14, CA5B, CA5BP1,
CAAP1, CAB39, CAB39L, CABIN1, CABLES1, CABYR, CACHD1, CACNA1E, CACNA2D3, CACNB4, CACTIN, CACUL1, CACYBP, CADM1, CADPS, CAGE1, CAHM, CALB1, CALCB, CALCOCO1, CALCOCO2, CALCRL, CALD1, CALHM4, CALHM5,
CALM1, CALM2, CALM3, CALR3, CALU, CAMK2D, CAMK2N1, CAMKK1, CAMKMT, CAMLG, CAMSAP2, CAMTA2, CAND1, CANX, CAP1, CAPN2, CAPNS1, CAPRIN2, CAPS2, CAPZA1, CARD16, CARD19, CARD8, CARD8-AS1, CARD9,
CARF, CARHSP1, CARMIL1, CARNMT1, CARS1, CARS2, CASC3, CASKIN2, CASP10, CASP4, CASP6, CASP7, CASP8, CASP8AP2, CASP9, CASTOR1, CASZ1, CAT, CATSPERD, CATSPERE, CBFA2T2, CBFB, CBL, CBLL1, CBR1,
CBR3, CBX1, CBX2, CBX3, CBX4, CBX5, CC2D2B, CCAR1, CCAR2, CCBE1, CCDC102B, CCDC106, CCDC107, CCDC12, CCDC124, CCDC13, CCDC134, CCDC137, CCDC138, CCDC14, CCDC140, CCDC141, CCDC142, CCDC15, CCDC150,
CCDC157, CCDC159, CCDC163, CCDC169, CCDC169-SOHLH2, CCDC171, CCDC174, CCDC18, CCDC180, CCDC184, CCDC186, CCDC191, CCDC25, CCDC28A, CCDC34, CCDC39, CCDC43, CCDC47, CCDC50, CCDC59, CCDC6, CCDC61, CCDC63, CCDC66, CCDC7,
CCDC77, CCDC8, CCDC85B, CCDC87, CCDC88A, CCDC90B, CCDC97, CCL2, CCN1, CCNA2, CCNB1, CCNB2, CCNC, CCND2, CCNE2, CCNG1, CCNG2, CCNH, CCNI, CCNJ, CCNL1, CCNT1, CCNT2, CCNYL1, CCPG1,
CCRL2, CCS, CCSAP, CCSER1, CCT3, CCT4, CCT5, CCT6A, CCT6B, CCT7, CCT8, CD109, CD164, CD2AP, CD2BP2, CD320, CD55, CD58, CD68, CD70, CD8A, CDA, CDADC1, CDC123, CDC14A,
CDC14B, CDC20, CDC23, CDC25A, CDC25B, CDC25C, CDC26, CDC27, CDC37, CDC37L1, CDC40, CDC42, CDC42BPA, CDC42BPG, CDC42EP1, CDC42EP2, CDC42EP3, CDC42SE1, CDC45, CDC50A, CDC5L, CDC7, CDC73, CDCA2, CDCA3,
CDCA7, CDCA8, CDH24, CDHR1, CDIN1, CDIP1, CDIPT, CDK1, CDK10, CDK11A, CDK11B, CDK12, CDK13, CDK15, CDK16, CDK17, CDK19, CDK2AP2, CDK4, CDK5, CDK5RAP1, CDK5RAP2, CDK5RAP3, CDK8, CDKAL1,
CDKL1, CDKL2, CDKL3, CDKL5, CDKN1A, CDKN1B, CDKN2B, CDKN2C, CDKN2D, CDNF, CDON, CDR2L, CDX2, CEACAM22P, CEBPA, CEBPE, CEBPG, CEBPZ, CECR2, CECR3, CELF1, CELF3, CELF4, CELSR2, CELSR3,
CENATAC, CENPA, CENPC, CENPE, CENPH, CENPK, CENPL, CENPM, CENPN, CENPO, CENPP, CENPQ, CENPS, CENPS-CORT, CENPU, CENPW, CEP104, CEP120, CEP126, CEP135, CEP15, CEP152, CEP162, CEP170, CEP192,
CEP20, CEP250, CEP290, CEP350, CEP43, CEP44, CEP55, CEP57, CEP57L1, CEP63, CEP70, CEP78, CEP83, CEP85, CEP85L, CEP89, CEP95, CEP97, CEPT1, CERCAM, CERS5, CERS6, CERT1, CES3, CETN3,
CFAP107, CFAP20, CFAP206, CFAP20DC, CFAP210, CFAP298, CFAP299, CFAP36, CFAP410, CFAP418, CFAP45, CFAP52, CFAP57, CFAP61, CFAP68, CFAP69, CFAP97, CFDP1, CFHR4, CFL1, CFL1P1, CFL2, CFLAR, CGA, CGGBP1,
CGRRF1, CHAC1, CHAC2, CHAF1A, CHCHD1, CHCHD10, CHCHD4, CHCHD5, CHCT1, CHD1L, CHD2, CHD4, CHD7, CHD8, CHD9, CHEK1, CHEK2, CHMP1B, CHMP2B, CHMP3, CHMP4A, CHMP4C, CHN1, CHORDC1, CHP1,
CHPF, CHPF2, CHRAC1, CHRNA6, CHRNA9, CHRNE, CHST11, CHST4, CHST7, CHTOP, CHUK, CHURC1, CHURC1-FNTB, CIAO1, CIAO2A, CIAO3, CIBAR1, CIBAR1-DT, CIDECP1, CILK1, CIMIP6, CIP2A, CIPC, CIRSR, CISD1,
CISD2, CITED2, CITED4, CIZ1, CKAP2, CKAP2L, CKAP5, CKB, CKS1B, CKS2, CLASP1, CLASRP, CLCC1, CLCN2, CLCN3, CLCN4, CLCN6, CLDN12, CLDN23, CLDN25, CLDN6, CLDN7, CLDND1, CLDND2, CLEC11A,
CLEC12B, CLGN, CLHC1, CLIC4, CLIP4, CLK1, CLK2, CLK4, CLN3, CLN5, CLNS1A, CLP1, CLPB, CLPP, CLPTM1, CLSPN, CLSTN1, CLTA, CLTC, CLTCL1, CMC2, CMKLR2, CMPK1, CMSS1, CMTM3,
CMTM6, CMTR1, CMTR2, CNBP, CNIH1, CNIH3, CNIH4, CNKSR3, CNN3, CNOT1, CNOT10, CNOT11, CNOT12, CNOT2, CNOT3, CNOT4, CNOT6L, CNOT8, CNOT9, CNPPD1, CNPY2, CNPY3, CNPY4, CNR1, CNST,
CNTD1, CNTLN, CNTNAP2, CNTROB, COA1, COA3, COA5, COA6, COASY, COBLL1, COG1, COG2, COG3, COG4, COG7, COG8, COIL, COL12A1, COL13A1, COL14A1, COL19A1, COL1A1, COL21A1, COL24A1, COL25A1,
COL2A1, COL4A5, COL4A6, COL9A2, COLEC12, COLGALT1, COMMD1, COMMD2, COMMD4, COMMD6, COMMD7, COMMD9, COMT, COPA, COPB1, COPB2, COPE, COPS2, COPS3, COPS4, COPS5, COPS7A, COPS7B, COPS8, COPS9,
COQ10A, COQ10B, COQ2, COQ3, COQ4, COQ6, COQ7, COQ8A, COQ8B, CORIN, CORO2A, CORO2B, CORO7, CORO7-PAM16, COTL1, COX10, COX11, COX14, COX15, COX16, COX17, COX18, COX20, COX4I1, COX5A,
COX5B, COX6B1, COX6C, COX7A2, COX7A2L, COX7B, COX8A, COXFA4, COXFA4L2, CPA4, CPAP, CPEB2, CPEB3, CPEB4, CPLANE2, CPN2, CPNE1, CPNE2, CPNE4, CPNE8, CPPED1, CPS1, CPSF1, CPSF2, CPSF3,
CPSF6, CPSF7, CPVL, CRABP2, CRACR2B, CRADD, CRAT, CRBN, CRCP, CREB1, CREB3, CREB3L1, CREB3L2, CREB3L4, CREBL2, CREBRF, CREBZF, CREG2, CRIM1, CRIPT, CRK, CRKL, CRLF3, CRLS1, CROT,
CRTAP, CRTC1, CRTC2, CRTC3, CRX, CRY1, CRYBB2P1, CRYBG1, CRYGC, CRYL1, CRYM, CRYZ, CRYZL1, CS, CSAD, CSDC2, CSDE1, CSE1L, CSF2RA, CSGALNACT2, CSKMT, CSNK1A1, CSNK1E, CSNK1G3, CSNK2A1,
CSPG4, CSPP1, CSRNP1, CSRNP3, CSRP2, CST2, CSTF1, CSTF2, CSTF2T, CSTF3, CSTPP1, CTBS, CTC1, CTDNEP1, CTDP1, CTDSP1, CTDSPL2, CTH, CTIF, CTNNA1, CTNNAL1, CTNNB1, CTNNBIP1, CTNND1, CTNS,
CTPS1, CTR9, CTSC, CTSL, CTTN, CTTNBP2NL, CTU1, CUEDC2, CUL2, CUL3, CUL4B, CUL5, CUL7, CUTA, CUTC, CWC22, CWC25, CWC27, CWF19L1, CWF19L2, CXCL12, CXCL2, CXCL3, CXCR4, CXorf58,
CXXC1, CXXC5, CYB561A3, CYB561D1, CYB561D2, CYB5B, CYB5D1, CYB5D2, CYB5R4, CYB5R5, CYBRD1, CYCS, CYP1A1, CYP1B1, CYP20A1, CYP2R1, CYP2U1, CYP3A5, CYP4V2, CYP4X1, CYP51A1, CYREN, CYSRT1, CYSTM1, CYTH1,
CYTH2, CYTH3, CZIB, D2HGDH, DAAM1, DAB2, DACH1, DACH2, DACT1, DACT2, DAD1, DAG1, DAGLA, DAGLB, DALRD3, DAP3, DAPK3, DAPL1, DARS1, DARS2, DAZAP1, DAZAP2, DBF4, DBF4B, DBI,
DBIL5P, DBP, DBR1, DCAF1, DCAF10, DCAF11, DCAF12, DCAF13, DCAF16, DCAF17, DCAF5, DCAF6, DCAF7, DCAF8, DCAKD, DCBLD1, DCBLD2, DCLRE1B, DCLRE1C, DCP1A, DCP1B, DCP2, DCPH1, DCPS, DCT,
DCTN1, DCTN4, DCTN6, DCTPP1, DCUN1D2, DCUN1D3, DCUN1D5, DDA1, DDAH1, DDB2, DDHD2, DDI2, DDIAS, DDIT3, DDIT4, DDOST, DDRGK1, DDX1, DDX11, DDX12P, DDX17, DDX18, DDX20, DDX21, DDX24,
DDX27, DDX28, DDX31, DDX39A, DDX39B, DDX3X, DDX41, DDX42, DDX46, DDX47, DDX49, DDX5, DDX50, DDX52, DDX54, DDX55, DDX59, DDX6, DDX60, DEAF1, DEDD, DEDD2, DEK, DENND1A, DENND2C,
DENND5A, DENND5B, DENND6A, DENR, DEPDC1, DEPDC1B, DEPDC5, DEPP1, DEPTOR, DERA, DERL2, DESI2, DFFA, DFFB, DGAT1, DGAT2, DGCR8, DGKE, DGLUCY, DGUOK, DHCR24, DHDDS, DHDH, DHFR2, DHPS,
DHRS12, DHRS13, DHRS3, DHRS4, DHRS4-AS1, DHRS7B, DHTKD1, DHX15, DHX30, DHX32, DHX33, DHX35, DHX38, DHX57, DHX8, DIAPH1, DIAPH2, DIMT1, DIPK1A, DIPK2A, DIRAS2, DIS3, DIS3L2, DISC1, DISP1,
DKC1, DKK1, DKK2, DKKL1, DLAT, DLEU1, DLG1, DLG2, DLGAP5, DLL3, DLST, DLX4, DMAC2, DMAC2L, DMAP1, DMRT1, DMXL1, DNA2, DNAAF10, DNAAF11, DNAAF19, DNAAF2, DNAAF3, DNAAF6, DNAAF9,
DNAH12, DNAH7, DNAI1, DNAI3, DNAI4, DNAJA1, DNAJA2, DNAJA3, DNAJB1, DNAJB12, DNAJB14, DNAJB2, DNAJB4, DNAJB5, DNAJB9, DNAJC1, DNAJC10, DNAJC11, DNAJC14, DNAJC16, DNAJC17, DNAJC18, DNAJC19, DNAJC2, DNAJC22,
DNAJC25, DNAJC25-GNG10, DNAJC27, DNAJC27-AS1, DNAJC3, DNAJC4, DNAJC5B, DNAJC6, DNAJC7, DNAJC9, DNAJC9-AS1, DNAL1, DNASE2, DNM1, DNM1L, DNM2, DNMT1, DNPH1, DNTTIP2, DOCK5, DOCK8, DOCK8-AS1, DOK6, DONSON, DOP1A,
DPAGT1, DPF2, DPH5, DPH6, DPH7, DPM2, DPM3, DPP3, DPP8, DPP9, DPY19L3, DPY19L4, DPY30, DPYD, DPYSL2, DPYSL3, DQX1, DR1, DRAM1, DRAM2, DRAXIN, DRC8, DRG1, DRG2, DROSHA,
DSC2, DSC3, DSCC1, DSE, DSN1, DSP, DSTYK, DTD2, DTL, DTNA, DTWD1, DTWD2, DTX3, DTX4, DUS2, DUS3L, DUSP1, DUSP10, DUSP11, DUSP12, DUSP14, DUSP19, DUSP2, DUSP28, DUSP5,
DUSP6, DUSP7, DUT, DVL3, DXO, DYM, DYNC1H1, DYNC1I2, DYNC1LI1, DYNC1LI2, DYNC2H1, DYNC2I1, DYNC2I2, DYNC2LI1, DYNLRB1, DYNLRB2, DYNLT1, DYNLT2, DYNLT4, DYRK2, DYRK3, DZANK1, DZIP3, E2F3, E2F4,
E2F6, E2F7, E2F8, E4F1, EAF1, EARS2, EBAG9, EBF2, EBNA1BP2, ECD, ECE1, ECE2, ECH1, ECHDC1, ECI1, ECPAS, ECSIT, EDC4, EDEM1, EDEM2, EDEM3, EEA1, EED, EEF1A1, EEF1AKMT1,
EEF1AKMT2, EEF1AKMT3, EEF1B2, EEF1E1, EEF1E1-BLOC1S5, EEF1G, EEF2, EEIG2, EFCAB11, EFCAB14, EFCAB6, EFCAB7, EFHC1, EFHD1, EFNA1, EFNA4, EFR3A, EFR3B, EFTUD2, EGF, EGFEM1P, EGLN2, EGLN3, EGOT, EGR1,
EGR2, EHD2, EHD3, EHHADH, EID1, EID2, EID2B, EIF1, EIF1AD, EIF1B, EIF2A, EIF2AK3, EIF2B1, EIF2B2, EIF2B3, EIF2B4, EIF2B5, EIF2D, EIF2S1, EIF2S2, EIF2S3, EIF3A, EIF3B, EIF3D, EIF3E,
EIF3F, EIF3G, EIF3K, EIF3L, EIF4A2, EIF4A3, EIF4B, EIF4E, EIF4E2, EIF4ENIF1, EIF4G2, EIF4G3, EIF4H, EIF5A, EIF5A2, EIF5B, EIF6, EIPR1, ELAC2, ELF1, ELK4, ELL, ELL2, ELL3, ELMO1,
ELMOD2, ELMOD3, ELOC, ELOF1, ELOVL1, ELOVL4, ELOVL5, ELOVL6, ELP2, ELP3, ELP4, ELP5, ELP6, ELSPBP1, EMB, EMC1, EMC10, EMC3, EMC4, EMC6, EMC7, EMC8, EMC9, EMD, EME1,
EME2, EMG1, EML2, EML6, EMP1, EMP3, EMSY, EMX1, EN2, ENDOV, ENKUR, ENO1, ENO1-AS1, ENOPH1, ENOSF1, ENPEP, ENPP3, ENSA, ENTPD3-AS1, ENTPD6, ENTREP3, ENY2, EOLA2, EOMES, EPB41,
EPB41L2, EPB41L4A, EPB41L4A-AS1, EPB41L5, EPC1, EPC2, EPCIP-AS1, EPHA3, EPHA4, EPHA5, EPHA7, EPHB4, EPHX4, EPM2A, EPM2AIP1, EPOR, EPPK1, EPRS1, EPS15, EPS8, ERAL1, ERAP1, ERBB3, ERBIN, ERC1,
ERCC1, ERCC2, ERCC3, ERCC4, ERCC5, ERCC6, ERCC6L2, ERCC6L2-AS1, ERG28, ERGIC2, ERH, ERI1, ERI2, ERICH5, ERICH6, ERLIN1, ERMARD, ERMN, ERO1B, ERP29, ERP44, ERVFRD-1, ESAM, ESCO1, ESCO2,
ESD, ESF1, ESM1, ESPL1, ESPN, ESPNL, ESR1, ESR2, ESRP2, ESRRA, ESS2, ESYT1, ESYT2, ETFA, ETFB, ETFBKMT, ETFDH, ETNK1, ETNPPL, ETS2, ETV1, ETV2, ETV6, EVA1B, EWSR1,
EXD1, EXD2, EXO5, EXOC3L1, EXOC5, EXOC6B, EXOC7, EXOSC2, EXOSC3, EXOSC5, EXOSC6, EXOSC8, EXOSC9, EXPH5, EXT1, EXTL2, EYA1, EYA3, EYA4, F11R, FAABTP, FAAH2, FAAP100, FAAP24, FABP3,
FAF1, FAF2, FAHD1, FAIM, FAM110A, FAM111A, FAM114A2, FAM117B, FAM120A, FAM120AOS, FAM120B, FAM124B, FAM131A, FAM133B, FAM135A, FAM13A, FAM13B, FAM149B1, FAM151B, FAM156A, FAM161A, FAM161B, FAM162A, FAM167A, FAM167B,
FAM168A, FAM168B, FAM171B, FAM174A, FAM181B, FAM184A, FAM199X, FAM20C, FAM216A, FAM219A, FAM220A, FAM227B, FAM229B, FAM234A, FAM234B, FAM24B, FAM24B-CUZD1, FAM32A, FAM3A, FAM3C, FAM43A, FAM47E-STBD1, FAM53C, FAM76A, FAM76B,
FANCD2, FANCG, FANCI, FANCL, FANCM, FARP2, FARSA, FARSB, FAS, FAS-AS1, FASTK, FASTKD1, FASTKD2, FASTKD4, FASTKD5, FAT4, FAU, FAXDC2, FBLN2, FBN2, FBXL12, FBXL13, FBXL14, FBXL15, FBXL17,
FBXL19-AS1, FBXL3, FBXL4, FBXL7, FBXL9P, FBXO10, FBXO11, FBXO15, FBXO16, FBXO17, FBXO21, FBXO22, FBXO24, FBXO27, FBXO28, FBXO30, FBXO31, FBXO33, FBXO34, FBXO36, FBXO38, FBXO4, FBXO42, FBXO45, FBXO46,
FBXO48, FBXO5, FBXO7, FBXO8, FBXO9, FBXW11, FBXW4, FBXW7, FBXW9, FCF1, FCGR2A, FCHO1, FCHO2, FCN1, FCRLA, FDFT1, FDPS, FDX1, FDXACB1, FDXR, FEM1A, FEM1B, FEM1C, FEN1, FER1L6-AS1,
FERMT2, FERMT3, FERRY3, FGD6, FGF8, FGFBP3, FGFR1OP2, FGFR2, FGGY, FGR, FH, FHIP1A, FHIP2B, FHIT, FHL2, FIBP, FIG4, FIGN, FILIP1, FIMP1, FIRRM, FIS1, FITM2, FIZ1, FKBP10,
FKBP14, FKBP15, FKBP3, FKBP4, FKBP5, FKBP7, FKBP8, FKBP9, FKBPL, FLCN, FLII, FLJ30679, FLJ36777, FLNB, FLRT2, FLRT3, FLT3, FLVCR1, FLVCR1-DT, FLYWCH1, FLYWCH2, FMC1, FMN1, FMNL2, FMO4,
FN3K, FNBP4, FNDC3B, FNDC5, FNIP1, FNTB, FOS, FOSL2, FOXA1, FOXA3, FOXD1, FOXD2, FOXF1, FOXF2, FOXG1, FOXJ2, FOXJ3, FOXK2, FOXM1, FOXN2, FOXO3, FOXP1, FOXP2, FOXP4, FOXQ1,
FOXRED1, FPGS, FRA10AC1, FRAS1, FRAT2, FREM1, FREM2, FRG1, FRG1BP, FRMD3, FRMD5, FRMD6-AS1, FRMD8, FRRS1, FRY, FRZB, FSAF1, FSBP, FSD1L, FSD2, FSTL1, FSTL4, FTL, FTSJ1, FTSJ3,
FUBP1, FUCA1, FUCA2, FUNDC1, FURIN, FUS, FUT2BP, FUT8, FUZ, FXN, FXYD2, FXYD5, FYB2, FYN, FYRD1, FYTTD1, FZD1, FZD4, FZD8, G2E3, G3BP1, G3BP2, G6PC3, GAA, GAB1,
GABARAP, GABARAPL1, GABARAPL2, GABPA, GABPB1, GABPB1-IT1, GABPB2, GADD45A, GADD45B, GADD45G, GADD45GIP1, GAK, GALK2, GALM, GALNT4, GALNT5, GALNT6, GALT, GANC, GAP43, GAPDH, GAPVD1, GAR1, GAREM1, GARIN2,
GARIN5A, GARS1, GART, GAS1, GAS2L1, GAS2L3, GAS5, GATA4, GATA6, GATAD2A, GATB, GATC, GBA1, GBA1LP, GBE1, GBF1, GBP1, GCA, GCC1, GCC2, GCLC, GCLM, GCNT1, GCNT2, GCSH,
GDAP1, GDE1, GDF15, GDF5, GDF9, GDI2, GDNF, GDPD1, GEMIN2, GEMIN4, GEMIN5, GEMIN6, GEMIN7, GEMIN8, GEMIN8P4, GET3, GFER, GFM1, GFM2, GFOD2, GFPT1, GFRA1, GFRA3, GFUS, GGA1,
GGA3, GGCX, GGH, GGN, GGNBP2, GGPS1, GGTA1P, GHDC, GID4, GIGYF2, GIN1, GINM1, GINS1, GINS3, GINS4, GIPR, GJA1, GJA10, GJA3, GJA5, GJB2, GJC1, GK, GK5, GLB1L3,
GLCE, GLDC, GLE1, GLG1, GLI1, GLIPR1L1, GLIPR1L2, GLIS1, GLMN, GLO1, GLOD4, GLRX, GLRX2, GLS, GLS2, GLT8D1, GLTPD2, GLUD1, GLYATL1, GLYCTK, GM2A, GMCL1, GMDS, GMEB1, GMEB2,
GMNN, GMPPA, GMPR, GMPR2, GMPS, GNAI2, GNAL, GNB1L, GNB2, GNB4, GNG3, GNG5, GNL2, GNL3L, GNPAT, GNPNAT1, GNRHR2, GOLGA1, GOLGA4, GOLGA5, GOLGB1, GOLIM4, GOLM2, GOLPH3, GOLPH3L,
GOLT1B, GON4L, GON7, GOPC, GORAB, GORASP1, GORASP2, GOSR1, GOSR2, GOT2, GP1BB, GPAM, GPAT3, GPAT4, GPATCH1, GPATCH2, GPATCH3, GPATCH4, GPATCH8, GPBP1, GPBP1L1, GPC6, GPD1L, GPHN, GPI,
GPM6A, GPN2, GPN3, GPR107, GPR108, GPR155, GPR160, GPR161, GPR176, GPR180, GPR183, GPR20, GPR35, GPR37, GPR63, GPR85, GPRC5A, GPRC5C, GPT2, GPX1, GPX8, GRAMD1A, GRAMD1C, GRB2, GREB1,
GREM2, GRHL3, GRHPR, GRID2, GRIP1, GRK3, GRK4, GRK5, GRN, GRPEL2, GRSF1, GRWD1, GSE1, GSG1, GSK3A, GSPT1, GSR, GSS, GSTA4, GSTCD, GSTO1, GSTP1, GSTZ1, GTF2A1, GTF2B,
GTF2E1, GTF2F1, GTF2F2, GTF2H1, GTF2H3, GTF2H5, GTF2I, GTF3A, GTF3C2, GTF3C3, GTF3C4, GTF3C5, GTF3C6, GTPBP1, GTPBP10, GTPBP2, GTPBP3, GTPBP8, GTSE1, GTSE1-DT, GTSF1L, GUCD1, GUCY1A2, GUF1, GUK1,
GULP1, GXYLT1, GXYLT2, GYPC, GYS1, H1-3, H1-4, H2AC11, H2AC15, H2AC20, H2AC25, H2AC6, H2AX, H2AZ1, H2AZ2, H2BC11, H2BC15, H2BC21, H2BC26, H2BC4, H2BC5, H3C6, H4C2, H4C3, H4C4,
H4C8, HABP4, HACD1, HACD2, HACD3, HACE1, HACL1, HACL2, HADH, HADHA, HADHB, HAGH, HAPSTR1, HARBI1, HARS1, HARS2, HAS2, HAS2-AS1, HASPIN, HAT1, HAUS2, HAUS4, HAUS5, HAUS8, HAX1,
HBEGF, HBP1, HBS1L, HCFC1, HCFC2, HCG18, HCG25, HCRT, HDAC1, HDAC2, HDAC4, HDAC5, HDAC6, HDAC8, HDDC3, HDGFL3, HDHD2, HDHD5-AS1, HDLBP, HEATR1, HEATR3, HEATR5A, HEATR6, HEBP2, HECA
